GO0033152 immunoglobulin v d j recombination
Mus musculus, miEAA, miRWalk GO mature

microRNAs (9):
- mmu-miR-425-5p
- mmu-miR-128-3p
- mmu-miR-223-3p
- mmu-miR-34a-5p
- mmu-miR-181a-5p
- mmu-miR-34b-5p
- mmu-miR-124-3p
- mmu-miR-17-5p
- mmu-miR-324-3p
